# positive regulation of interleukin-18-mediated signaling pathway

Organism: Sus scrofa
Source: Gene Ontology annotations
Aspect: biological process
Evidence codes: IEA electronic annotation

Any process that activates or increases the frequency, rate or extent of interleukin-18-mediated signaling pathway.

Genes annotated directly (2):
- NLRP6 (NLR family pyrin domain containing 6): involved in, IEA
- TICAM2 (TIR domain containing adaptor molecule 2): involved in, IEA

Identifier: GO:2000494
Synonyms: positive regulation of interleukin-18-mediated signalling pathway
Parent terms: is a positive regulation of cytokine-mediated signaling pathway; is a regulation of interleukin-18-mediated signaling pathway
Regulates: positively regulates interleukin-18-mediated signaling pathway
